meiotic G2/MI DNA replication checkpoint signaling
Candida dubliniensis CD36, Gene Ontology annotations

A signal transduction process that controls the G2/M1 transition of the meiotic cell cycle and prevents the initiation of nuclear division until DNA replication is complete.

Identifier: GO:0033315
Synonyms: meiotic cell cycle DNA replication checkpoint; meiotic G2/MI DNA replication checkpoint; signal transduction involved in meiotic DNA replication checkpoint
Parent terms: is a DNA replication checkpoint signaling; is a meiotic DNA integrity checkpoint signaling; is a negative regulation of G2/MI transition of meiotic cell cycle
Aspect: biological process
Evidence codes: IEA electronic annotation

Genes annotated directly (3):
- CD36_65610 (uncharacterized protein): acts upstream of or within, IEA
- MEC1 (protein kinase): acts upstream of or within, IEA
- RAD53 (serine/threonine/tyrosine protein kinase): acts upstream of or within, IEA
